# Primordial germ cell, Germ

Organism: Homo sapiens
Source: CellMarker 2.0
Tissue: Germ
Condition: normal

Marker genes (4):
- DDX4 (DEAD-box helicase 4): reported as VASA; experiment (PMID 10920202)
- DNMT3L (DNA methyltransferase 3 like): experiment (PMID 34848733)
- DPPA2 (developmental pluripotency associated 2): experiment (PMID 34848733)
- DPPA3 (developmental pluripotency associated 3): experiment (PMID 34848733)

Cell Ontology: CL:0000670
Papers: The human VASA gene is specifically expressed in the germ cell lineage. Proceedings of the National Academy of Sciences of the United States of America 2000 (PMID 10920202) | Loss of PRC7 subunits primes lineage choice during exit of pluripotency. Nature communications 2021 (PMID 34848733)
